Organism: Homo sapiens
Source: Enrichr library Jensen COMPARTMENTS
Set type: proteins located in a subcellular compartment
Resource: http://compartments.jensenlab.org/

Genes (167):
18S, ABCC8, ABI3, ACHE, ADAM12, ADGRL4, ADIPOQ, ADIRF, AFF2, AFP, AGPS, AKTIP, ALB, ALDH18A1, ALPP, AMH, ANGPT2, APEX1, ARAF, ARHGAP9, ARVCF, ASPG, ATP5F1A, ATP5MC3, AVIL,
B2M, BIN3, BMP5, C4BPA, C6, CABYR, CAPZA1, CD248, CD4, CD40LG, CD79A, CELA1, CENPV, CLIC2, CMAS, COPS3, CRYGD, CSDC2, CSH1, CSH2, DCAF6, DEF6, DLG5, DNAJC22, DPP4,
ELF3, ENG, ESX1, EXT1, FCN3, FLT1, FOSL1, FPR1, FSCB, FST, GC, GDF15, GLMN, GLS2, GNB1L, GRHL2, GRHL3, GSTO2, GUCY2F, HACD1, HBB, HGS, HRG, HSPD1, INHA,
INS, IPO13, IRX3, IRX6, ITPRID2, KANSL3, LARS1, LCE1A, LGALS13, LHX2, LSG1, LSM4, LSR, MANBA, MAPK10, MELTF, MEOX2, MGAM, MICA, MPZL1, MT-CO1, MYZAP, NBEAL2, NCAPG, NDST1,
NFX1, NIF3L1, NOD1, NOD2, NT5M, NTSR1, NUP85, NVL, OMP, OPRD1, OSCAR, PAPPA, PAPPA2, PCTP, PGF, PGK1, PIGF, PIRT, PLA2G2A, PLAC1, PLCB3, PMPCA, PNPO, PPAN, PPP1R10,
PTGDR, PTPN4, PTPRE, PYURF, RBMS1, RBPMS2, RHCE, RHD, RHOH, RIBC2, RNF216, RPLP1, RPTOR, S100A5, S100A8, SAMM50, SEC14L2, SERPINA4, SERPINH1, SFN, SLC27A5, SPAG17, SPRTN, SQOR, SUCO,
SULT2A1, SULT4A1, TBXAS1, TEP1, THEM4, TMEM245, TMEM37, TOR1B, TSC22D3, TUB, TUBA1C, UBE2D3, USP4, VDAC1, VEGFA, VPS26C, ZDHHC17

Set: External encapsulating structure part
